ZOTEPINE
Homo sapiens, Probes & Drugs

Targets (65):
- ACHE (acetylcholinesterase (Yt blood group)): biochemical pActivity 4.55
- ADORA3 (adenosine A3 receptor): biochemical pActivity 4.6
- ADRA1A (adrenoceptor alpha 1A): biochemical pActivity 8.52; cellular pActivity 7.96
- ADRA1B (adrenoceptor alpha 1B): biochemical pActivity 8.47
- ADRA1D (adrenoceptor alpha 1D): biochemical pActivity 8.47
- ADRA2A (adrenoceptor alpha 2A): biochemical pActivity 5.97; cellular pActivity 5.5
- ADRA2B (adrenoceptor alpha 2B): antagonist; biochemical pActivity 8.2
- ADRA2C (adrenoceptor alpha 2C): biochemical pActivity 5.74
- ADRB1 (adrenoceptor beta 1): biochemical pActivity 5.39
- ADRB2 (adrenoceptor beta 2): biochemical pActivity 5.64
- AR (androgen receptor): biochemical pActivity 4.7
- ARRB1 (arrestin beta 1): biochemical pActivity 6.0
- AVPR1A (arginine vasopressin receptor 1A): biochemical pActivity 4.82
- CACNA1C (calcium voltage-gated channel subunit alpha1 C): biochemical pActivity 5.3
- CCK (cholecystokinin): biochemical pActivity 6.0
- CCKBR (cholecystokinin B receptor): biochemical pActivity 6.0
- CHRM1 (cholinergic receptor muscarinic 1): biochemical pActivity 6.12
- CHRM2 (cholinergic receptor muscarinic 2): biochemical pActivity 5.85; cellular pActivity 5.25
- CHRM3 (cholinergic receptor muscarinic 3): biochemical pActivity 5.47
- CHRM4 (cholinergic receptor muscarinic 4): biochemical pActivity 6.26
- CHRM5 (cholinergic receptor muscarinic 5): biochemical pActivity 6.59
- CYSLTR1 (cysteinyl leukotriene receptor 1): biochemical pActivity 6.0
- DRD1 (dopamine receptor D1): biochemical pActivity 7.31; cellular pActivity 6.3
- DRD2 (dopamine receptor D2): antagonist; biochemical pActivity 7.96
- DRD3 (dopamine receptor D3): antagonist; biochemical pActivity 8.19
- DRD4 (dopamine receptor D4): antagonist; biochemical pActivity 7.41
- DRD5 (dopamine receptor D5): antagonist
- ESR1 (estrogen receptor 1): biochemical pActivity 4.55
- GABRA1 (gamma-aminobutyric acid type A receptor subunit alpha1): biochemical pActivity 6.0
- GABRA2 (gamma-aminobutyric acid type A receptor subunit alpha2): cellular pActivity 4.8
- GABRB2 (gamma-aminobutyric acid type A receptor subunit beta2): cellular pActivity 4.8
- GABRG2 (gamma-aminobutyric acid type A receptor subunit gamma2): cellular pActivity 4.8
- HDAC6 (histone deacetylase 6): biochemical pActivity 6.22
- HRH1 (histamine receptor H1): antagonist; biochemical pActivity 9.2
- HRH3 (histamine receptor H3): biochemical pActivity 4.55
- HTR1A (5-hydroxytryptamine receptor 1A): antagonist; biochemical pActivity 6.5; cellular pActivity 5.87
- HTR1B (5-hydroxytryptamine receptor 1B): antagonist; biochemical pActivity 7.2
- HTR1D (5-hydroxytryptamine receptor 1D): antagonist; biochemical pActivity 9.3
- HTR1E (5-hydroxytryptamine receptor 1E): antagonist; biochemical pActivity 6.5
- HTR2A (5-hydroxytryptamine receptor 2A): inhibitor, antagonist; biochemical pActivity 8.6; cellular pActivity 7.08
- HTR2B (5-hydroxytryptamine receptor 2B): biochemical pActivity 7.64; cellular pActivity 7.19
- HTR2C (5-hydroxytryptamine receptor 2C): inverse agonist; biochemical pActivity 8.6
- HTR3A (5-hydroxytryptamine receptor 3A): biochemical pActivity 4.99
- HTR6 (5-hydroxytryptamine receptor 6): inverse agonist, antagonist; biochemical pActivity 8.3
- HTR7 (5-hydroxytryptamine receptor 7): inverse agonist, antagonist; biochemical pActivity 8.4
- KCNH2 (potassium voltage-gated channel subfamily H member 2): biochemical pActivity 6.21
- MAOA (monoamine oxidase A): biochemical pActivity 4.58
- MC3R (melanocortin 3 receptor): biochemical pActivity 4.66
- MLNR (motilin receptor): biochemical pActivity 4.95
- NR1I2 (nuclear receptor subfamily 1 group I member 2): biochemical pActivity 4.89
- NTS (neurotensin): biochemical pActivity 6.0
- OPRD1 (opioid receptor delta 1): biochemical pActivity 6.0
- OPRK1 (opioid receptor kappa 1): biochemical pActivity 5.2
- OPRM1 (opioid receptor mu 1): biochemical pActivity 4.85
- PDE4D (phosphodiesterase 4D): biochemical pActivity 4.89
- PTGS1 (prostaglandin-endoperoxide synthase 1): biochemical pActivity 4.65
- SCN10A (sodium voltage-gated channel alpha subunit 10): biochemical pActivity 5.89
- SCN5A (sodium voltage-gated channel alpha subunit 5): cellular pActivity 6.0
- SIGMAR1 (sigma receptor chaperone 1): biochemical pActivity 6.26
- SLC18A2 (solute carrier family 18 member A2): biochemical pActivity 6.14
- SLC6A2 (solute carrier family 6 member 2): inhibitor, antagonist; biochemical pActivity 7.15
- SLC6A3 (solute carrier family 6 member 3): biochemical pActivity 5.06
- SLC6A4 (solute carrier family 6 member 4): inhibitor, antagonist; biochemical pActivity 5.14
- TAC1 (tachykinin precursor 1): biochemical pActivity 6.0
- TBXA2R (thromboxane A2 receptor): biochemical pActivity 6.0
